single-stranded RNA binding (GO:0003727)
Caenorhabditis elegans, WormEnrichr library GO Molecular Function AutoRIF Predicted zscore

Set type: genes predicted for the term from their co-expression with genes already linked to it

Genes (200):
acly-2, adpr-1, agef-1, apc-1, apc-17, aspm-1, atl-1, attf-3, B0511.12, bltp-2, btf-1, C05D11.1, C10G11.6, C18H2.2, C28H8.3, C30G12.6, cand-1, catp-6, cbd-1, cdc-48.2, ced-7, cept-2, chc-1, cip-2A, citk-2,
clk-2, clu-1, cmtr-1, cogc-1, cra-1, ctps-1, cua-1, cye-1, D1044.6, dcaf-1, ddx-19, dgk-4, dhc-1, dhhc-8, dna-2, drp-1, duo-1, duo-3, ears-1, eel-1, egl-45, ego-1, eif-3.C, emb-4, F25G6.9,
F26G1.1, F44E7.4, F45F2.10, F54B3.1, F54E12.2, farl-11, fhip-1, fln-1, gex-3, glp-1, gyf-1, H05L14.2, hcp-1, hecd-1, herd-1, heri-1, him-1, hira-1, hpo-27, hpo-40, hrde-1, htp-3, hum-1, hum-2, iars-2,
imb-3, imph-1, ints-1, ints-2, K05C4.4, K06B9.4, K11H3.4, K11H3.8, K12D12.5, kdin-1, larp-1, let-363, let-711, let-716, letm-1, lex-1, lin-36, luc-7L3, M116.5, mars-1, mel-28, met-2, mma-1, mon-2, morc-1,
mre-11, mrp-4, mrp-7, msh-2, msh-6, mtm-10, mut-7, nefr-1, nmy-2, npp-10, npp-12, npp-14, npp-15, npp-21, npp-3, npp-6, npp-9, ocrl-1, par-4, parg-1, phka-1, pid-5, pipp-4P, pold-1, pole-1,
polq-1, prg-1, prp-8, psme-4, R05D3.12, R06F6.8, R10H10.7, R119.1, rde-1, reps-1, rike-1, rme-8, rmh-1, rod-1, rpc-1, rpn-1, rpn-2, rrf-3, rtel-1, sart-3, sec-16A.1, sec-8, sep-1, skih-2, smc-4,
smc-6, smgl-1, spd-5, sqv-6, T05H10.1, T14B4.1, T16G12.6, T19B4.5, T23H2.3, T24B8.7, T26A5.2, tat-3, tbcd-1, tmem-131, tpp-2, trpp-11, tsn-1, ttc-17, ttc-37, uba-1, ubr-1, ubr-4, ubr-5, usp-4, usp28,
vars-1, vha-7, vps-11, vps-13A, vps-35, vps-54, vps-8, W06E11.1, wago-1, wrn-1, xpd-1, xpo-3, Y32B12B.4, Y35H6.3, Y39A1A.22, Y41D4B.4, Y54E10A.11, Y56A3A.16, Y57A10A.31, Y59A8B.21, ythc-2, zim-3, ZK688.5, znfx-1, zyg-9
